Organism: Homo sapiens
Source: MSigDB 2026.2.Hs, BioCarta pathways

Members (23):
ADCY1, AKT1, BAD, GRB2, HRAS, IGF1R, IRS1, MAP2K1, MAPK1, MAPK3, PIK3CA, PIK3R1, PRKACB, PRKACG, PRKAR1A, PRKAR1B, PRKAR2A, PRKAR2B, RAF1, RPS6KA1, SHC1, SOS1, YWHAH

Set: BIOCARTA_IGF1R_PATHWAY
Multiple antiapoptotic pathways from IGF-1R signaling lead to BAD phosphorylation. IGF-1R, the type 1 receptor for insulin-like growth factor, mediates cell survival and growth in response to its ligands IGF-1 and IGF-2. This tyrosine kinase receptor is widely expressed in many cell types and is a key mediator of growth. Overexpression or activation of IGF-1R may be involved in the proliferation of transformed cells, making inhibition of IGF-1R signaling a strategy for the development of cancer drugs. IGF-1R activates three signaling pathways that converge to phosphorylate BAD protein and block apoptosis. The first pathway activated by IGF-1R stimulates PI3-kinase and the AKT pathway to phosphorylate BAD and block apoptosis. A second pathway activated by IGF-1R involves ras mediated activation of the map kinase pathway to block apoptosis. A third pathway involves interaction of raf with mitochondria in response to IGF-1R activation. The convergence of these pathways to block apoptosis may enhance the IGF-1R response.
